# pp4c

Organism: Homo sapiens
Source: Harmonizome dataset GeneRIF Biological Term Annotations
Set type: biological term
Association: gene-biological term associations from literature-supported statements describing functions of genes
Measurement: association by literature curation

Genes (8):
CDK1 H2AX NDEL1 PPP4C PPP4R2 PPP4R3B PPP4R4 TRIM28
